Organism: Candida albicans SC5314
Source: Gene Ontology annotations
Aspect: biological process
Evidence codes: IEA electronic annotation; IMP mutant phenotype

Genes annotated directly (10):
- CMP1 (calcineurin catalytic subunit A): acts upstream of or within, IEA
- ENO1 (phosphopyruvate hydratase): acts upstream of or within, IMP PMID:29386353
- FEN1 (fatty acid elongase): acts upstream of or within, IMP PMID:28079132
- FEN12 (fatty acid elongase): acts upstream of or within, IMP PMID:28079132
- IFU5 (WW domain-containing protein IFU5): acts upstream of or within, IMP PMID:31736226
- SAM37 (SAM complex subunit): acts upstream of or within, IMP PMID:22286093
- SAP155: acts upstream of or within, IMP PMID:31921090
- SAP190: acts upstream of or within, IMP PMID:31921090
- SUN41 (putative glucosidase): acts upstream of or within, IEA
- TAF14 (TATA-binding protein-associated factor): acts upstream of or within, IMP PMID:32320659

Further genes annotated to more specific terms (191):
SKN1, HOS1, RAC1, MNN46, SAP5, ZCF31, CBK1, SAP10, DCW1, MNN42, GSL2, MNN41, CCR4, ACE2, BIG1, CIS303, CIS312, CEK1, CWH43, HHT21, PEP12, PMR1, ARP2, HWP1, RVS167,
TCA17, MOB2, GPI14, GSL1, KRE6, GSC1, CWP419, CWT1, PHR3, PGA4, MNS1, SMI1B, CIS301, RLM1, RHB1, SOG2, SAP9, CSP2, TSA1, SAP4, ENG1, HOG1, PGA26, POP2, CAG1,
HYM1, SAP3, GCN5, PGA31, CMK1, PFY1, BMT1, FMP45, CAALFM_C401420WA, INP51, CRH12, BGL2, CST20, DPM3, FLC3, ROM2, SMF11, URA3, IRS4, KRE1, MDM34, SKN2, KRE9, SSK1, SSR1,
DFG5, CHK1, CIS304, KIC1, CHT3, MKC1, MNN43, RCK2, RCA1, ACF2, MNN45, PGA5, CSP1, CIS308, RHD3, SEC20, SPF1, HHF1, ABG1, SMP3, MID1, PGA59, CAALFM_C114060WA, CAALFM_C103750WA, MMM1,
SLA1, GAL102, PHR1, CRH11, ZCF21, APM4, CDA2, CWH8, ADA2, CAS4, PMI1, MDM10, ECM25, MNT2, PGA1, ECM7, VPS28, RBT1, PGA62, XOG1, GOA1, YPS7, HAC1, TPK1, CDC10,
TPK2, EVP1, MNT1, PMT1, PIR32, SMI1, KRE5, FGR41, ROT2, PKC1, SAC1, CWH41, TSA1B, CPH1, PDE2, BMT3, SAP7, BEM2, SIM1, HXK1, FLC1, BST1, DCK1, ERI1, FLC2,
GAL10, RVS161, SUR7, MNN44, CIS302, SSU81, SAP8, SSN8, MDM12, ENT2, SAP6, SDD3, DPM1, SOK1, LMO1, MSB2, OPY2, CMK2, VAN1, SAP1, MNN47, SAP2, DPM2, SNF7, PBS2,
PIR1, ECM33, GPA2, RBR3, MNN9, KER1, MYO5, KRE62, PHR2, PMT4, UTR2, HST7, PGA13, CAS5, GDA1, SMF12

GO term: fungal-type cell wall organization or biogenesis
A process that results in the biosynthesis of constituent macromolecules, assembly, arrangement of constituent parts, or disassembly of a fungal-type cell wall.
Identifier: GO:0071852
Synonyms: fungal-type cell wall organisation or biogenesis
Parent terms: is a cell wall organization or biogenesis
Child terms with annotated genes: fungal-type cell wall biogenesis (76); fungal-type cell wall organization (142); fungal-type cell wall polysaccharide metabolic process (30)
